# pitolisant

Organism: Homo sapiens
Source: DrugCentral

Targets (4):
- HRH1 (histamine receptor H1): pKi 5.94; gpcr
- KCNH2 (potassium voltage-gated channel subfamily H member 2): pIC50 5.77; ion channel
- HRH3 (histamine receptor H3): inverse agonist; mechanism of action; pKi 9.796; gpcr
- HRH2 (histamine receptor H2): antagonist; pKi 4.96; gpcr
